Organism: Homo sapiens
Source: Harmonizome dataset Phosphosite Textmining Biological Term Annotations
Set type: biological term
Association: protein-biological term associations by occurrence of biological term in abstracts of publications describing phosphosite on protein
Measurement: association by text-mining

Genes (111):
LYN, ZAP70, LCK, STAT5B, KSR1, STK38L, EPHA4, DCLRE1C, FLT3, JAK3, FYN, ERBB2, RAF1, VIM, BAD, STK38, YES1, PDGFRA, CAMK4, TIE1, SRC, TTK, PLCG1, MAPK3, MAPK6,
GRK6, PKN1, CSK, CAV1, VRK1, NOS3, ENPP1, GRK2, H2AX, GRB10, HCK, EGFR, CACNB2, FER, MST1R, TRIM28, CHEK2, KIT, FES, PRKAA1, PRKDC, FGFR2, PRKAB1, EIF2AK2, PTPN6,
CHUK, ENPP3, PRKD1, PAK2, EEF2K, PAK1, BCKDHA, STK4, ESR1, MAPK1, PRKACA, AKT1, PRKG2, PAK5, CAMK2D, ATM, SH2B2, CDK9, JAK2, MARCKS, MAPK14, RYR2, TIAM1, CSF1R, EPHB3,
PDGFRB, AURKA, PDPK1, IKBKB, CAMK2B, TGFBR2, PLN, CSNK2B, SMC1A, RET, KDR, PTPN1, NME1, PAG1, DYRK1A, RPS6, TEK, MYLK2, TXK, TP53, VASP, CDK11B, PTK2, CACNB1, INSR,
MET, EIF2AK1, BCAR1, BCKDK, FGFR1, PAK6, BTK, PINK1, NTRK2, CAMK2A, FGFR4

Gene list: autophosphorylated
